Organism: Rattus norvegicus
Source: Alliance of Genome Resources disease annotations
Evidence codes: IEA electronic annotation; IEP expression pattern; IMP mutant phenotype

Associated genes (18):
- Cacna1a (calcium voltage-gated channel subunit alpha1 A): implicated via orthology, IEA based on CACNA1A (Hsa), unc-2 (Cel)
- Cacna1b (calcium voltage-gated channel subunit alpha1 B): implicated via orthology, IEA based on unc-2 (Cel)
- Nos3 (nitric oxide synthase 3): implicated via orthology, IEA based on NOS3 (Hsa)
- Maoa (monoamine oxidase A): implicated via orthology, IEA based on MAOA (Hsa)
- Nppb (natriuretic peptide B): marker via orthology, IEA based on NPPB (Hsa)
- Tnf (tumor necrosis factor): implicated via orthology, IEA based on TNF (Hsa)
- Calca (calcitonin-related polypeptide alpha): implicated via orthology, IEA based on CALCA (Hsa) | marker, IEP PMID:32522232
- Trpv1 (transient receptor potential cation channel, subfamily V, member 1): implicated via orthology, IEA based on TRPV1 (Hsa)
- Cacna1e (calcium voltage-gated channel subunit alpha1 E): implicated via orthology, IEA based on unc-2 (Cel)
- Cd40lg (CD40 ligand): marker via orthology, IEA based on CD40LG (Hsa)
- Fos (Fos proto-oncogene, AP-1 transcription factor subunit): marker, IEP PMID:32522232
- Mthfr (methylenetetrahydrofolate reductase): implicated via orthology, IEA based on MTHFR (Hsa)
- Ednra (endothelin receptor type A): implicated via orthology, IEA based on EDNRA (Hsa)
- Phactr1 (phosphatase and actin regulator 1): implicated via orthology, IEA based on PHACTR1 (Hsa)
- Kcnk18 (potassium two pore domain channel subfamily K member 18): implicated via orthology, IEA based on KCNK18 (Hsa)
- Mfn1 (mitofusin 1): marker, IEP PMID:27984195
- Esr1 (estrogen receptor 1): implicated via orthology, IEA based on ESR1 (Hsa)
- Htr7 (5-hydroxytryptamine receptor 7): implicated, IMP PMID:20236348

Further genes annotated to more specific terms (15):
Drd2 Scn1a Eno2 Atp4a Stim1 Orai1 Dbh Atp1a3 S100b Atp1a2 Trpv3 Atp1a4 Atp1a1 Atp12a Ldlr

Disease: migraine
A brain disease that is characterized by moderate to severe headaches, nausea, extreme sensitivity to light and sound and intense unilaterial throbbing or pulsing.
Identifier: DOID:6364
Synonyms: abdominal migraine; abdominal migraines; acute confusional migraine; acute confusional migraines; cervical migraine syndrome; cervical migraine syndromes
Parent terms: is a Primary Headache Disorders
Child terms with annotated genes: Stormorken syndrome (2); migraine with aura (14); migraine without aura (4)
